protein serine/threonine phosphatase complex
Homo sapiens, Harmonizome dataset COMPARTMENTS Text-mining Protein Localization Evidence Scores

A complex, normally consisting of a catalytic and a regulatory subunit, which catalyzes the removal of a phosphate group from a serine or threonine residue of a protein. (Gene Ontology, GO_0008287)

Set type: cellular component
Association: protein-cellular component associations from automated text-mining of biomedical literature
Measurement: association by text-mining

Genes (88):
- PPP4C (protein phosphatase 4 catalytic subunit)
- PPP4R2 (protein phosphatase 4 regulatory subunit 2)
- MPRIP (myosin phosphatase Rho interacting protein)
- PPP4R3A (protein phosphatase 4 regulatory subunit 3A)
- PPP4R1 (protein phosphatase 4 regulatory subunit 1)
- PTPA (protein phosphatase 2 phosphatase activator)
- KSR2 (kinase suppressor of ras 2)
- MAP4K1 (mitogen-activated protein kinase kinase kinase kinase 1)
- PPP4R3B (protein phosphatase 4 regulatory subunit 3B)
- PPP1R12A (protein phosphatase 1 regulatory subunit 12A)
- FKBP1A (FKBP prolyl isomerase 1A)
- CCDC6 (coiled-coil domain containing 6)
- PPP1R12B (protein phosphatase 1 regulatory subunit 12B)
- BRSK1 (BR serine/threonine kinase 1)
- PPME1 (protein phosphatase methylesterase 1)
- PPP1R12C (protein phosphatase 1 regulatory subunit 12C)
- TOX4 (TOX high mobility group box family member 4)
- FBXW8 (F-box and WD repeat domain containing 8)
- PPP1CB (protein phosphatase 1 catalytic subunit beta)
- PPP2CA (protein phosphatase 2 catalytic subunit alpha)
- ZMYND10 (zinc finger MYND-type containing 10)
- WDR82 (WD repeat domain 82)
- SETD1B (SET domain containing 1B, histone lysine methyltransferase)
- IRS4 (insulin receptor substrate 4)
- CUL7 (cullin 7)
- GEMIN4 (gem nuclear organelle associated protein 4)
- MYO5C (myosin VC)
- PPP6C (protein phosphatase 6 catalytic subunit)
- PPP3CC (protein phosphatase 3 catalytic subunit gamma)
- ATR (ATR checkpoint kinase)
- CRTC2 (CREB regulated transcription coactivator 2)
- PPP5C (protein phosphatase 5 catalytic subunit)
- PPP2CB (protein phosphatase 2 catalytic subunit beta)
- MAF1 (MAF1 negative regulator of RNA polymerase III)
- PPP3CB (protein phosphatase 3 catalytic subunit beta)
- VRK1 (VRK serine/threonine kinase 1)
- PPEF1 (protein phosphatase with EF-hand domain 1)
- PPP3CA (protein phosphatase 3 catalytic subunit alpha)
- PPP1CC (protein phosphatase 1 catalytic subunit gamma)
- WNK4 (WNK lysine deficient protein kinase 4)
- HDAC7 (histone deacetylase 7)
- HMOX2 (heme oxygenase 2)
- PDP1 (pyruvate dehydrogenase phosphatase catalytic subunit 1)
- PLK1 (polo like kinase 1)
- DDX20 (DEAD-box helicase 20)
- PPP1CA (protein phosphatase 1 catalytic subunit alpha)
- HAP1 (huntingtin associated protein 1)
- MYL12A (myosin light chain 12A)
- TARP (TCR gamma alternate reading frame protein)
- RBM10 (RNA binding motif protein 10)
- NDEL1 (nudE neurodevelopment protein 1 like 1)
- OPTN (optineurin)
- ATM (ATM serine/threonine kinase)
- CLCA1 (chloride channel accessory 1)
- PLK2 (polo like kinase 2)
- SMAD5 (SMAD family member 5)
- PKD1P6 (polycystin 1, transient receptor potential channel interacting pseudogene 6)
- JUN (Jun proto-oncogene, AP-1 transcription factor subunit)
- DNAJC5 (DnaJ heat shock protein family (Hsp40) member C5)
- SNORA29 (small nucleolar RNA, H/ACA box 29)
- CYTH1 (cytohesin 1)
- CALM3 (calmodulin 3)
- CALM2 (calmodulin 2)
- CALM1 (calmodulin 1)
- SETD1A (SET domain containing 1A, histone lysine methyltransferase)
- FEN1 (flap structure-specific endonuclease 1)
- CDK1 (cyclin dependent kinase 1)
- MYLK (myosin light chain kinase)
- RAB8A (RAB8A, member RAS oncogene family)
- ADCYAP1 (adenylate cyclase activating polypeptide 1)
- ORAI1 (ORAI calcium release-activated calcium modulator 1)
- PPIA (peptidylprolyl isomerase A)
- HSF1 (heat shock transcription factor 1)
- PKD1 (polycystin 1, transient receptor potential channel interacting)
- STIM1 (stromal interaction molecule 1)
- NFAT5 (nuclear factor of activated T cells 5)
- PRNP (prion protein (Kanno blood group))
- H3-7 (H3.7 histone (putative))
- H3-3B (H3.3 histone B)
- H3-3A (H3.3 histone A)
- REN (renin)
- SMN2 (survival of motor neuron 2, centromeric)
- HDAC9 (histone deacetylase 9)
- MAPK8 (mitogen-activated protein kinase 8)
- HDAC3 (histone deacetylase 3)
- BANF1 (barrier to autointegration nuclear assembly factor 1)
- TRAF6 (TNF receptor associated factor 6)
- TXN (thioredoxin)
